Signature: Leukemia_Shiraishi07_21genes
Species: Homo sapiens
Database: GeneSigDB
Description: Table 1. Expression profile obtained by array hybridization Adenoviral transduction of PLZF was chosen for expressing PLZF in A375 and 397 cells instead of stably expressing of PLZF  because of (1) avoiding the bias of cell response for PLZF by cloning of drug-resistant cells and (2)controlling the expression level of PLZF. The levels of HoxB7  bFGF  Ang-2 and MMP9 were in the range of  0.25– 0.5. aThese genes were common in both A375 and 397 cells in duplicate microarray analyses.
Tissue: Leukemia
Study organism: Human
Platform: Custom cDNA Array
Source paper: PMID 16862184, Table11

Genes (16):
PNKP, KLF9, ZBTB32, FEZ1, NFS1, TMEM107, OAS3, PHLDA2, NET1, CALB1, ARHGDIG, CHRNA10, CIRSR, RGS6, OSMR, PBX1
